Organism: Caenorhabditis elegans
Source: WormBase phenotype annotations

Genes whose perturbation gives this phenotype (3):
- F20C5.11 (uncharacterized protein): (allele) WB:WBVar00249372
- klp-11 (Kinesin-like protein): (allele) WB:WBVar00249372
- nubp-1 (Cytosolic Fe-S cluster assembly factor NUBP1 homolog): (RNAi) WBPaper00043889

Phenotype: AWB morphology variant
Animals exhibit variations in the structure or organization of either of a set of two ciliated wing neurons, AWBL or AWBR, of the amphid sensilla, compared to that observed in control animals.
Identifier: WBPhenotype:0000884
Parent terms: is a amphid neuron morphology variant; is a ciliated neuron morphology variant
